Organism: Homo sapiens
Source: miEAA, GO Annotations indirect mature

microRNAs (51):
hsa-miR-106b-5p hsa-miR-1226-3p hsa-miR-1249-5p hsa-miR-1321 hsa-miR-1343-5p hsa-miR-149-3p hsa-miR-17-5p hsa-miR-19a-3p hsa-miR-19b-3p hsa-miR-20a-5p hsa-miR-20b-5p hsa-miR-218-5p hsa-miR-26b-5p hsa-miR-3121-3p hsa-miR-3123 hsa-miR-3150a-3p hsa-miR-3175 hsa-miR-3178 hsa-miR-335-5p hsa-miR-342-5p hsa-miR-375-3p hsa-miR-3925-5p hsa-miR-3976 hsa-miR-4510 hsa-miR-4664-5p
hsa-miR-4728-5p hsa-miR-4739 hsa-miR-4756-5p hsa-miR-491-5p hsa-miR-519d-3p hsa-miR-539-5p hsa-miR-5680 hsa-miR-6127 hsa-miR-6129 hsa-miR-6130 hsa-miR-6133 hsa-miR-615-3p hsa-miR-6732-5p hsa-miR-6752-5p hsa-miR-6763-5p hsa-miR-6785-5p hsa-miR-6797-5p hsa-miR-6825-5p hsa-miR-6842-5p hsa-miR-6883-5p hsa-miR-7110-5p hsa-miR-877-3p hsa-miR-92a-2-5p hsa-miR-92a-3p hsa-miR-93-5p
hsa-miR-939-5p

microRNA set: regulation of actin filament depolymerization (GO:0030834)
